Organism: Drosophila melanogaster
Source: Gene Ontology annotations
Aspect: molecular function
Evidence codes: IDA direct assay

Genes annotated directly (3):
- HDAC6 (Histone deacetylase 6): enables, IDA PMID:11281647
- HDAC1 (Histone deacetylase 1): enables, IDA PMID:11281647
- HDAC3 (Histone deacetylase 3): enables, IDA PMID:11281647

GO term: histone H4K8 deacetylase activity, hydrolytic mechanism
Catalysis of the reaction: histone H4 N6-acetyl-L-lysine (position 8) + H2O = histone H4 L-lysine (position 8) + acetate. This reaction represents the removal of an acetyl group from lysine at position 8 of the histone H4 protein.
Identifier: GO:0180033
Parent terms: is a histone H4K deacetylase activity; is a histone deacetylase activity, hydrolytic mechanism
